Organism: Homo sapiens
Source: Human Phenotype Ontology gene annotations

Genes with this phenotype in their diseases (49):
- ADNP (activity dependent neuroprotector homeobox): ADNP-related multiple congenital anomalies - intellectual disability - autism spectrum disorder (OMIM:615873, 1/10)
- AKT1 (AKT serine/threonine kinase 1): Proteus syndrome (ORPHA:744, occasional)
- ALG5 (ALG5 dolichyl-phosphate beta-glucosyltransferase): Autosomal dominant polycystic kidney disease (ORPHA:730, occasional)
- ALG9 (ALG9 alpha-1,2-mannosyltransferase): ALG9-CDG (ORPHA:79328, occasional); Autosomal dominant polycystic kidney disease (ORPHA:730, occasional)
- ANKS6 (ankyrin repeat and sterile alpha motif domain containing 6): nephronophthisis 16 (OMIM:615382, 4/7)
- BICC1 (BicC family RNA binding protein 1): Autosomal dominant polycystic kidney disease (ORPHA:730, occasional)
- BMPER (BMP binding endothelial regulator): diaphanospondylodysostosis (OMIM:608022)
- CD81 (CD81 molecule): immunodeficiency, common variable, 6 (OMIM:613496, 1/1)
- CDKN1C (cyclin dependent kinase inhibitor 1C): Beckwith-Wiedemann syndrome (OMIM:130650)
- CILK1 (ciliogenesis associated kinase 1): endocrine-cerebro-osteodysplasia syndrome (OMIM:612651)
- CPT2 (carnitine palmitoyltransferase 2): carnitine palmitoyl transferase II deficiency, neonatal form (OMIM:608836, 1/1)
- DICER1 (dicer 1, ribonuclease III): global developmental delay - lung cysts - overgrowth - Wilms tumor syndrome (OMIM:618272, 1/2)
- DNAJB11 (DnaJ heat shock protein family (Hsp40) member B11): Autosomal dominant polycystic kidney disease (ORPHA:730, occasional)
- DYNC2H1 (dynein cytoplasmic 2 heavy chain 1): asphyxiating thoracic dystrophy 3 (OMIM:613091)
- DZIP1L (DAZ interacting zinc finger protein 1 like): polycystic kidney disease 5 (OMIM:617610, 2/7); Autosomal recessive polycystic kidney disease (ORPHA:731, very frequent)
- FAH (fumarylacetoacetate hydrolase): tyrosinemia type I (OMIM:276700, 10/17)
- FIBP (FGF1 intracellular binding protein): Tall stature-intellectual disability-renal anomalies syndrome (ORPHA:500095, occasional)
- FLVCR1 (FLVCR choline and heme transporter 1): neurodevelopmental disorder with microcephaly, absent speech, and hypotonia (OMIM:621060, 1/1)
- G6PC1 (glucose-6-phosphatase catalytic subunit 1): glycogen storage disease due to glucose-6-phosphatase deficiency type IA (OMIM:232200)
- GANAB (glucosidase II alpha subunit): Autosomal dominant polycystic kidney disease (ORPHA:730, occasional)
- GeneID:105259599: Beckwith-Wiedemann syndrome (OMIM:130650)
- GNPTAB (N-acetylglucosamine-1-phosphate transferase subunits alpha and beta): mucolipidosis type II (OMIM:252500, 1/7)
- GPC3 (glypican 3): Simpson-Golabi-Behmel syndrome type 1 (OMIM:312870)
- IFT140 (intraflagellar transport 140): Autosomal dominant polycystic kidney disease (ORPHA:730, occasional)
- IGF2 (insulin like growth factor 2): Beckwith-Wiedemann syndrome (OMIM:130650)
- INSR (insulin receptor): Donohue syndrome (ORPHA:508, frequent); Donohue syndrome (OMIM:246200, 2/3)
- INVS (inversin): nephronophthisis 2 (OMIM:602088)
- KCNQ1 (potassium voltage-gated channel subfamily Q member 1): Beckwith-Wiedemann syndrome (OMIM:130650)
- KCNQ1OT1 (KCNQ1 opposite strand/antisense transcript 1): Beckwith-Wiedemann syndrome (OMIM:130650)
- MYRF (myelin regulatory factor): cardiac-urogenital syndrome (OMIM:618280, 1/2)
- NAA10 (N-alpha-acetyltransferase 10, NatA catalytic subunit): Ogden syndrome (OMIM:300855, 1/8)
- NEK8 (NIMA related kinase 8): polycystic kidney disease 8 (OMIM:620903, 14/20); Autosomal dominant polycystic kidney disease (ORPHA:730, occasional); renal-hepatic-pancreatic dysplasia 2 (OMIM:615415, 2/3); 1 more
- NPHP3 (nephrocystin 3): Renal-Hepatic-Pancreatic Dysplasia 1 (OMIM:208540); Renal-hepatic-pancreatic dysplasia (ORPHA:294415, frequent); nephronophthisis 3 (OMIM:604387, 7/16)
- PIK3CA (phosphatidylinositol-4,5-bisphosphate 3-kinase catalytic subunit alpha): Hemihyperplasia-multiple lipomatosis syndrome (ORPHA:276280, occasional)
- PKD1 (polycystin 1, transient receptor potential channel interacting): Autosomal dominant polycystic kidney disease (ORPHA:730, occasional)
- PKD2 (polycystin 2, transient receptor potential cation channel): Autosomal dominant polycystic kidney disease (ORPHA:730, occasional)
- PKHD1 (PKHD1 ciliary IPT domain containing fibrocystin/polyductin): polycystic kidney disease 4 (OMIM:263200); Autosomal recessive polycystic kidney disease (ORPHA:731, very frequent)
- PRKAG2 (protein kinase AMP-activated non-catalytic subunit gamma 2): lethal congenital glycogen storage disease of heart (OMIM:261740, 2/5)
- RBSN (rabenosyn, RAB effector): congenital myelofibrosis with anemia, neutropenia, developmental delay, and ocular abnormalities (OMIM:620939, 2/3)
- SAA1 (serum amyloid A1): AA amyloidosis (ORPHA:85445, frequent)
- SLC29A3 (solute carrier family 29 member 3): H syndrome (ORPHA:168569, occasional)
- SLC37A4 (solute carrier family 37 member 4): glycogen storage disease Ib (OMIM:232220); Glycogen storage disease due to glucose-6-phosphatase deficiency type Ib (ORPHA:79259, frequent)
- TCTN2 (tectonic family member 2): Meckel syndrome 8 (OMIM:613885, 1/5)
- TRPV6 (transient receptor potential cation channel subfamily V member 6): hyperparathyroidism, transient neonatal (OMIM:618188, 1/6)
- TULP3 (TUB like protein 3): hepatorenocardiac degenerative fibrosis (OMIM:619902, 4/14)
- VPS33A (VPS33A core subunit of CORVET and HOPS complexes): mucopolysaccharidosis-plus syndrome (OMIM:617303, 3/13); Mucopolysaccharidosis-like syndrome with congenital heart defects and hematopoietic disorders (ORPHA:505248, occasional)
- VPS45 (vacuolar protein sorting 45 homolog): congenital neutropenia-myelofibrosis-nephromegaly syndrome (OMIM:615285, 7/7)
- WT1 (WT1 transcription factor): Meacham Winn Culler Syndrome (OMIM:608978, 2/8); Denys-Drash syndrome (OMIM:194080, 1/1)
- ZIC3 (Zic family zinc finger 3): VACTERL association, X-linked, with or without hydrocephalus (OMIM:314390); heterotaxy, visceral, 1, X-linked (OMIM:306955, 1/2)

Phenotype: Enlarged kidney
An abnormal increase in the size of the kidney.
Identifier: HP:0000105
Synonyms: Large kidneys; Nephromegaly; Renal enlargement
Parent terms: is a Abnormal renal morphology
